Gossypium barbadense: curated Gene Ontology annotations
Source: UniProt-GOA
Evidence codes: IDA direct assay; IEP expression pattern; IMP mutant phenotype; IPI physical interaction; ISM sequence model; ISS sequence or structural similarity; RCA reviewed computational analysis

DNA-binding transcription factor activity (molecular function, GO:0003700)
- EREB1 (AP2/ERF domain-containing protein): enables, IDA

actin binding (molecular function, GO:0003779)
- ADF1 (ADF-H domain-containing protein): enables, ISM PMID:19168989

calmodulin binding (molecular function, GO:0005516)
- ADF1: enables, ISM PMID:19168989

protein binding (molecular function, GO:0005515)
- EIR5D (EPD1-interacting receptor-like cytoplasmic serine/threonine-protein kinase 5D): enables, IPI with UniProtKB:G2WWH6 (happens during detection of fungus) PMID:39488762
- EIR5A (EPD1-interacting receptor-like cytoplasmic serine/threonine-protein kinase 5A): enables, IPI with UniProtKB:G2WWH6 (happens during detection of fungus) PMID:39488762

defense response to fungus (biological process, GO:0050832)
- EREB1: involved in, IEP
- EIR5D: involved in, IMP PMID:39488762
- EIR5A: involved in, IMP PMID:39488762

detection of molecule of fungal origin (biological process, GO:0032491)
- EIR5D: involved in, IEP PMID:39488762; involved in, IMP in interaction with taxon 498257 PMID:39488762
- EIR5A: involved in, IEP in interaction with taxon 498257 PMID:39488762; involved in, IMP in interaction with taxon 498257 PMID:39488762

positive regulation of reactive oxygen species biosynthetic process (biological process, GO:1903428)
- EIR5D: acts upstream of or within, IMP (happens during response to molecule of fungal origin; happens during detection of fungus) PMID:39488762
- EIR5A: acts upstream of or within, IMP (happens during response to molecule of fungal origin; happens during detection of fungus) PMID:39488762

programmed cell death (biological process, GO:0012501)
- EIR5D: acts upstream of or within, IMP (happens during response to molecule of fungal origin; happens during detection of fungus) PMID:39488762
- EIR5A: acts upstream of or within, IMP (happens during response to molecule of fungal origin; happens during detection of fungus) PMID:39488762

regulation of DNA-templated transcription (biological process, GO:0006355)
- EREB1: involved in, IDA

response to molecule of fungal origin (biological process, GO:0002238)
- EIR5D: involved in, IEP PMID:39488762; involved in, IMP in interaction with taxon 498257 PMID:39488762
- EIR5A: involved in, IEP in interaction with taxon 498257 PMID:39488762; involved in, IMP in interaction with taxon 498257 PMID:39488762

seed trichome differentiation (biological process, GO:0090376)
- Q42488 (E6): NOT involved in, IMP PMID:8616253

nucleus (cellular component, GO:0005634)
- EREB1: located in, RCA

plasma membrane (cellular component, GO:0005886)
- EIR5D: located in, ISS
- EIR5A: located in, ISS
